parasympathetic nervous system development
Homo sapiens, Harmonizome dataset GO Biological Process Annotations 2025

The process whose specific outcome is the progression of the parasympathetic nervous system over time, from its formation to the mature structure. The parasympathetic nervous system is one of the two divisions of the vertebrate autonomic nervous system. Parasympathetic nerves emerge cranially as pre ganglionic fibers from oculomotor, facial, glossopharyngeal and vagus and from the sacral region of the spinal cord. Most neurons are cholinergic and responses are mediated by muscarinic receptors. The parasympathetic system innervates, for example: salivary glands, thoracic and abdominal viscera, bladder and genitalia. (Gene Ontology, GO_0048486)

Link: http://amigo.geneontology.org/amigo/term/GO:0048486
Set type: biological process
Association: gene-biological process associations from curated gene annotations
Measurement: association by literature curation

Genes (2):
PHOX2B GDNF
